GO term: oxidoreductase activity, acting on the CH-NH group of donors, oxygen as acceptor
Species: Gallus gallus
Database: Gene Ontology annotations
Description: Catalysis of an oxidation-reduction (redox) reaction in which a CH-NH group acts as a hydrogen or electron donor and reduces oxygen.
Identifier: GO:0016647
Parent terms: is a oxidoreductase activity, acting on the CH-NH group of donors
Child terms with annotated genes: sarcosine oxidase activity (1); polyamine oxidase activity (2); L-pipecolate oxidase activity (1)
Aspect: molecular function
Evidence codes: IEA electronic annotation

Genes annotated directly (1):
- PIPOX (pipecolic acid and sarcosine oxidase): enables, IEA

Further genes annotated to more specific terms (2):
PAOX, SMOX
